microRNA set: TMX2
Species: Homo sapiens
Database: miEAA, miRTarBase mature

microRNAs (21):
hsa-miR-196a-5p, hsa-miR-556-3p, hsa-miR-876-5p, hsa-miR-629-3p, hsa-miR-3938, hsa-miR-550a-3-5p, hsa-miR-605-5p, hsa-miR-4450, hsa-miR-3606-5p, hsa-miR-7113-5p, hsa-miR-296-3p, hsa-miR-1271-3p, hsa-miR-3167, hsa-let-7a-5p, hsa-miR-550a-5p, hsa-miR-6883-3p, hsa-miR-4685-5p, hsa-miR-4279, hsa-miR-6837-5p, hsa-miR-4733-5p, hsa-miR-6507-3p
